transforming growth factor beta receptor activity, type I
Sus scrofa, Gene Ontology annotations

Combining with a complex of transforming growth factor beta and a type II TGF-beta receptor to initiate a change in cell activity; upon binding, acts as a downstream transducer of TGF-beta signals.

Identifier: GO:0005025
Synonyms: type I TGF-beta receptor activity; type I TGFbeta receptor activity; type I transforming growth factor beta receptor activity
Parent terms: is a transforming growth factor beta receptor activity
Aspect: molecular function
Evidence codes: IBA biological aspect of ancestor; IEA electronic annotation; ISS sequence or structural similarity

Genes annotated directly (3):
- BMPR1B (bone morphogenetic protein receptor type 1B): enables, IEA
- ACVRL1 (activin A receptor like type 1): enables, IBA
- TGFBR1 (transforming growth factor beta receptor 1): enables, IBA; IEA; ISS
